# biliary tract benign neoplasm

Organism: Mus musculus
Source: Alliance of Genome Resources disease annotations
Evidence codes: IEA electronic annotation

A hepatobiliary benign neoplasm located in the biliary tract.

Associated genes (19):
- Alb (albumin): implicated via orthology, IEA based on ALB (Hsa)
- Asph (aspartate-beta-hydroxylase): marker via orthology, IEA based on ASPH (Hsa)
- Ctps1 (cytidine 5'-triphosphate synthase 1): marker via orthology, IEA based on CTPS1 (Hsa)
- Fasl (Fas ligand): marker via orthology, IEA based on FASLG (Hsa)
- Fscn1 (fascin actin-bundling protein 1): marker via orthology, IEA based on FSCN1 (Hsa)
- Hgf (hepatocyte growth factor): marker via orthology, IEA based on HGF (Hsa)
- Il4 (interleukin 4): implicated via orthology, IEA based on IL4 (Hsa)
- Il6 (interleukin 6): marker via orthology, IEA based on IL6 (Hsa)
- Mdm2 (MDM2 proto-oncogene): marker via orthology, IEA based on MDM2 (Hsa)
- Met (met proto-oncogene, receptor tyrosine kinase): marker via orthology, IEA based on MET (Hsa)
- Mgmt (O-6-methylguanine-DNA methyltransferase): marker via orthology, IEA based on MGMT (Hsa)
- Mki67 (antigen identified by monoclonal antibody Ki 67): marker via orthology, IEA based on MKI67 (Hsa)
- Mtap (methylthioadenosine phosphorylase): implicated via orthology, IEA based on MTAP (Hsa)
- Muc1 (mucin 1, transmembrane): implicated via orthology, IEA based on MUC1 (Hsa)
- Muc16 (mucin 16): marker via orthology, IEA based on MUC16 (Hsa)
- Muc4 (mucin 4): marker via orthology, IEA based on MUC4 (Hsa)
- Muc5ac (mucin 5, subtypes A and C, tracheobronchial/gastric): marker via orthology, IEA based on MUC5AC (Hsa)
- Ncam1 (neural cell adhesion molecule 1): marker via orthology, IEA based on NCAM1 (Hsa) | implicated via orthology, IEA based on NCAM1 (Hsa)
- Runx3 (runt related transcription factor 3): implicated via orthology, IEA based on RUNX3 (Hsa)

Further genes annotated to more specific terms (123):
- Abcc2 (ATP-binding cassette, sub-family C member 2)
- Adrb2 (adrenergic receptor, beta 2)
- Alox5 (arachidonate 5-lipoxygenase)
- Anxa2 (annexin A2)
- Anxa8 (annexin A8)
- Apc (APC, WNT signaling pathway regulator)
- Apoa1 (apolipoprotein A-I)
- Apob (apolipoprotein B)
- Apoe (apolipoprotein E)
- Arid1a (AT-rich interaction domain 1A)
- Atg101 (autophagy related 101)
- Bap1 (Brca1 associated protein 1)
- Becn1 (beclin 1, autophagy related)
- Braf (B-Raf proto-oncogene, serine/threonine kinase)
- Cdkn2a (cyclin dependent kinase inhibitor 2A)
- Cdkn2b (cyclin dependent kinase inhibitor 2B)
- Cycs (cytochrome c, somatic)
- Dact2 (dishevelled-binding antagonist of beta-catenin 2)
- Epo (erythropoietin)
- Epor (erythropoietin receptor)
- Ezh2 (enhancer of zeste 2 polycomb repressive complex 2 subunit)
- Fas (Fas cell surface death receptor)
- Fgf2 (fibroblast growth factor 2)
- Foxp3 (forkhead box P3)
- Fut1 (fucosyltransferase 1)
- Fut2 (fucosyltransferase 2)
- Fut2b (fucosyltransferase 2B)
- Gata6 (GATA binding protein 6)
- Gnas (GNAS complex locus)
- Gstm1 (glutathione S-transferase, mu 1)
- Gstm2 (glutathione S-transferase, mu 2)
- Gstm3 (glutathione S-transferase, mu 3)
- Gstm6 (glutathione S-transferase, mu 6)
- Gstp1 (glutathione S-transferase, pi 1)
- Gstp2 (glutathione S-transferase, pi 2)
- Gstp3 (glutathione S-transferase pi 3)
- Hdac6 (histone deacetylase 6)
- Hsp90aa1 (heat shock protein 90, alpha (cytosolic), class A member 1)
- Hsp90ab1 (heat shock protein 90 alpha (cytosolic), class B member 1)
- Idh1 (isocitrate dehydrogenase 1 (NADP+), soluble)
- Idh2 (isocitrate dehydrogenase 2 (NADP+), mitochondrial)
- Il1r2 (interleukin 1 receptor, type II)
- Il4ra (interleukin 4 receptor, alpha)
- Ins1 (insulin I)
- Ins2 (insulin II)
- Kit (Kit proto-oncogene receptor tyrosine kinase)
- Kmt2c (lysine (K)-specific methyltransferase 2C)
- Kras (Kras proto-oncogene, GTPase)
- Krt7 (keratin 7)
- Lcn2 (lipocalin 2)
- Lrp1b (low density lipoprotein-related protein 1B)
- Mir152 (microRNA 152)
- Mir155 (microRNA 155)
- Mir192 (microRNA 192)
- Mir200b (microRNA 200b)
- Mir221 (microRNA 221)
- Mir31 (microRNA 31)
- Mir494 (microRNA 494)
- Mmp2 (matrix metallopeptidase 2)
- Mmp9 (matrix metallopeptidase 9)
- Msln (mesothelin)
- Mthfr (methylenetetrahydrofolate reductase)
- Muc2 (mucin 2)
- Muc3a (mucin 3A, cell surface associated)
- Muc5b (mucin 5, subtype B, tracheobronchial)
- Muc6 (mucin 6, gastric)
- Nat1 (N-acetyl transferase 1)
- Nat2 (N-acetyltransferase 2 (arylamine N-acetyltransferase))
- Nat3 (N-acetyltransferase 3)
- Nos2 (nitric oxide synthase 2, inducible)
- Notch1 (notch 1)
- Nr1h4 (nuclear receptor subfamily 1, group H, member 4)
- Ogg1 (8-oxoguanine DNA-glycosylase 1)
- Osbp2 (oxysterol binding protein 2)
- Osbpl7 (oxysterol binding protein-like 7)
- Panx2 (pannexin 2)
- Pawr (pro-apoptotic WT1 regulator)
- Pbrm1 (polybromo 1)
- Pir (pirin)
- Ppia (peptidylprolyl isomerase A)
- Ppp3ca (protein phosphatase 3, catalytic subunit, alpha isoform)
- Prex2 (phosphatidylinositol-3,4,5-trisphosphate-dependent Rac exchange factor 2)
- Prrg4 (proline rich Gla (G-carboxyglutamic acid) 4 (transmembrane))
- Prss1 (serine protease 1 (trypsin 1))
- Prss1l (serine protease 1 (trypsin 1) like)
- Prss2 (serine protease 2)
- Prss3 (serine protease 3)
- Prss3l (serine protease 3 like)
- Prss56 (serine protease 56)
- Pten (phosphatase and tensin homolog)
- Ptgs2 (prostaglandin-endoperoxide synthase 2)
- Rac1 (Rac family small GTPase 1)
- Rassf8 (Ras association (RalGDS/AF-6) domain family (N-terminal) member 8)
- Reg1 (regenerating islet-derived 1)
- Reg2 (regenerating islet-derived 2)
- Rnf39 (ring finger protein 39)
- Rnf43 (ring finger protein 43)
- Runx1 (runt related transcription factor 1)
- Slc4a4 (solute carrier family 4 (anion exchanger), member 4)
- Slc60a1 (solute carrier family 60 member 1)
- Slc7a5 (solute carrier family 7 (cationic amino acid transporter, y+ system), member 5)
- Smad4 (SMAD family member 4)
- Socs3 (suppressor of cytokine signaling 3)
- Sox17 (SRY (sex determining region Y)-box 17)
- Sox2 (SRY (sex determining region Y)-box 2)
- Tep1 (telomerase associated protein 1)
- Tgfb1 (transforming growth factor, beta 1)
- Tgfbr2 (transforming growth factor, beta receptor II)
- Thbs1 (thrombospondin 1)
- Tjp1 (tight junction protein 1)
- Tnc (tenascin C)
- Tnfaip3 (tumor necrosis factor, alpha-induced protein 3)
- Try10 (trypsin 10)
- Try4 (trypsin 4)
- Try5 (trypsin 5)
- Ttr (transthyretin)
- Tymp (thymidine phosphorylase)
- Ugt1a7c (UDP glucuronosyltransferase 1 family, polypeptide A7C)
- Ugt1a8 (UDP glucuronosyltransferase 1 family, polypeptide A8)
- Ugt1a9 (UDP glucuronosyltransferase 1 family, polypeptide A9)
- Wdhd1 (WD repeat and HMG-box DNA binding protein 1)
- Wnt9a (WNT family member 9A)
- Xpo1 (exportin 1)

Identifier: DOID:0050625
Synonyms: biliary tract neoplasms; extrahepatic bile duct neoplasm; neoplasm of extrahepatic bile ducts; tumor of the extrahepatic bile duct
Parent terms: is a hepatobiliary benign neoplasm; is a biliary tract disease
Child terms with annotated genes: common bile duct neoplasm (8); Bile Duct Neoplasms (140)
